Organism: Xenopus laevis
Source: Alliance of Genome Resources disease annotations
Evidence codes: IEA electronic annotation

Associated genes (1):
- med23.L (mediator complex subunit 23 L homeolog): implicated via orthology, IEA based on MED23 (Hsa)

Disease: autosomal recessive intellectual developmental disorder 18
An autosomal recessive intellectual developmental disorder that is characterized by impaired intellectual development with or without epilepsy and that has material basis in homozygous or compound heterozygous mutation in the MED23 gene on chromosome 6q23.
Identifier: DOID:0081190
Synonyms: Intellectual developmental disorder, autosomal recessive 18, with or without epilepsy; INTELLECTUAL DISABILITY, AUTOSOMAL RECESSIVE 18; MED23-RELATED CONDITION; Mental Retardation, Autosomal Recessive 18; MRT18
Parent terms: is a autosomal recessive intellectual developmental disorder
